Organism: Xenopus laevis
Source: Gene Ontology annotations
Aspect: cellular component
Evidence codes: IEA electronic annotation; ISS sequence or structural similarity

Genes annotated directly: located in, IEA (46):
- adam11.L (ADAM metallopeptidase domain 11 L homeolog)
- amigo1.S (adhesion molecule with Ig-like domain 1 S homeolog)
- atoh1.L (atonal bHLH transcription factor 1 L homeolog)
- atoh1.S (atonal bHLH transcription factor 1 S homeolog)
- cacna1c.S (calcium channel, voltage-dependent, L type, alpha 1C subunit S homeolog)
- cdk5.L (cyclin-dependent kinase 5 L homeolog)
- cdk5r1.L (cyclin-dependent kinase 5, regulatory subunit 1 (p35) L homeolog)
- cdk5r1.S (cyclin-dependent kinase 5, regulatory subunit 1 (p35) S homeolog)
- cplx1.L (complexin 1 L homeolog)
- cplx1.S (complexin 1 S homeolog)
- cplx2.L (complexin 2 L homeolog)
- cplx2.S (complexin 2 S homeolog)
- crmp1.L (collapsin response mediator protein 1 L homeolog)
- crmp1.S (collapsin response mediator protein 1 S homeolog)
- dbnl.L (drebrin like L homeolog)
- dbnl.S (drebrin like S homeolog)
- dhx36.L (DEAH-box helicase 36 L homeolog)
- dhx36.S (DEAH-box helicase 36 S homeolog)
- elavl4.L (ELAV like neuron-specific RNA binding protein 4 L homeolog)
- fchsd1.S (FCH and double SH3 domains 1 S homeolog)
- hdac6.L (histone deacetylase 6 L homeolog)
- kcnb1.S (potassium channel, voltage gated Shab related subfamily B, member 1 S homeolog)
- kcnb2.S (potassium channel, voltage gated Shab related subfamily B, member 2 S homeolog)
- kcnk1.L (potassium channel, two pore domain subfamily K, member 1 L homeolog)
- kcnk1.S (potassium channel, two pore domain subfamily K, member 1 S homeolog)
- kcnk6.L (potassium channel, two pore domain subfamily K, member 6 L homeolog)
- kcnk6.S (potassium channel, two pore domain subfamily K, member 6 S homeolog)
- kcnk7.L (potassium channel, two pore domain subfamily K, member 7 L homeolog)
- klhl24.L (kelch like family member 24 L homeolog)
- myo1d.L (myosin ID L homeolog)
- myo1d.S (myosin ID S homeolog)
- neurl1.L (neuralized E3 ubiquitin protein ligase 1 L homeolog)
- neurl1.S (neuralized E3 ubiquitin protein ligase 1 S homeolog)
- oprm1.L (opioid receptor, mu 1 L homeolog)
- oprm1.S (opioid receptor, mu 1 S homeolog)
- pi4k2a.L (phosphatidylinositol 4-kinase type 2 alpha L homeolog)
- prph.L (peripherin L homeolog)
- ptprd.L (protein tyrosine phosphatase receptor type D L homeolog)
- ptprd.S (protein tyrosine phosphatase receptor type D S homeolog)
- ptprs.S (protein tyrosine phosphatase receptor type S S homeolog)
- rgs8.S (regulator of G-protein signaling 8 S homeolog)
- scn1b.L (sodium channel, voltage gated, type I beta subunit L homeolog)
- scn1b.S (sodium channel, voltage gated, type I beta subunit S homeolog)
- smn1.L (survival of motor neuron 1 L homeolog)
- smn1.S (survival of motor neuron 1 S homeolog)
- ubxn2a.L (UBX domain protein 2A L homeolog)

Genes annotated directly: located in, ISS; IEA (5):
- atoh7.L (atonal bHLH transcription factor 7 L homeolog)
- atoh7.S (atonal bHLH transcription factor 7 S homeolog)
- azin2.S (antizyme inhibitor 2 S homeolog)
- fmr1.L (fragile X messenger ribonucleoprotein 1 L homeolog)
- fmr1.S (fragile X messenger ribonucleoprotein 1 S homeolog)

GO term: perikaryon
The portion of the cell soma (neuronal cell body) that excludes the nucleus.
Identifier: GO:0043204
Parent terms: is a cellular anatomical structure; part of neuronal cell body
